# peptidyl-glycine modification

Organism: Escherichia coli K-12
Source: Gene Ontology annotations
Aspect: biological process
Evidence codes: IBA biological aspect of ancestor; IDA direct assay

The modification of peptidyl-glycine.

Genes annotated directly (1):
- pflA (pyruvate formate-lyase activating enzyme): acts upstream of or within, IDA PMID:6364987 | involved in, IBA

Identifier: GO:0018201
Parent terms: is a protein modification process
